sarcoplasmic reticulum
Sus scrofa, Gene Ontology annotations

A fine reticular network of membrane-limited elements that pervades the sarcoplasm of a muscle cell; continuous over large portions of the cell and with the nuclear envelope; that part of the endoplasmic reticulum specialized for calcium release, uptake and storage.

Identifier: GO:0016529
Parent terms: is a endoplasmic reticulum; part of sarcoplasm
Child terms with annotated genes: terminal cisterna (3); sarcoplasmic reticulum membrane (24); sarcoplasmic reticulum lumen (6)
Aspect: cellular component
Evidence codes: IBA biological aspect of ancestor; IEA electronic annotation; ISS sequence or structural similarity

Genes annotated directly (6):
- A0A5G2R996: is active in, IBA
- H6PD (hexose-6-phosphate dehydrogenase/glucose 1-dehydrogenase): is active in, IEA
- HAX1 (HCLS1 associated protein X-1): is active in, IBA | located in, IEA | part of, IEA
- ITPR3 (inositol 1,4,5-trisphosphate receptor type 3): is active in, IBA
- JSRP1 (junctional sarcoplasmic reticulum protein 1): is active in, IBA
- RYR1 (ryanodine receptor 1): is active in, IBA | located in, IEA; ISS

Genes annotated directly: located in, IEA (18):
ANK1, ATP2A2, CACNA2D1, CASQ1, CASQ2, CMYA5, FKBP1B, FSD2, ITPR2, MTMR12, POMT1, RASD1, RYR2, THBS1, THBS4, TMEM38A, TRDN, XDH

Genes annotated directly: is active in, IBA | located in, IEA (6):
- JPH1 (junctophilin 1)
- SYNE2 (spectrin repeat containing nuclear envelope protein 2)
- ITPR1 (inositol 1,4,5-trisphosphate receptor type 1)
- S100A1 (S100 calcium binding protein A1)
- PLN (phospholamban)
- AKAP6 (A-kinase anchoring protein 6)

Further genes annotated to more specific terms (16):
- ATP2A1 (ATPase sarcoplasmic/endoplasmic reticulum Ca2+ transporting 1)
- ATP2A3 (ATPase sarcoplasmic/endoplasmic reticulum Ca2+ transporting 3)
- CALR (calreticulin)
- CALU (calumenin)
- CAMK2A (calcium/calmodulin dependent protein kinase II alpha)
- CAMK2B (calcium/calmodulin dependent protein kinase II beta)
- CAMK2D (calcium/calmodulin dependent protein kinase II delta)
- CAMK2G (calcium/calmodulin dependent protein kinase II gamma)
- DMPK (DM1 protein kinase)
- FKBP1A (FKBP prolyl isomerase 1A)
- HSP90B1 (heat shock protein 90 beta family member 1)
- KLHL41 (kelch like family member 41)
- REEP5 (receptor accessory protein 5)
- RYR3 (ryanodine receptor 3)
- SRL (sarcalumenin)
- TMEM38B (transmembrane protein 38B)
